liver primordium
Danio rerio, ZFIN single-gene phenotypes, by affected structure or process

Embryonic primordium that develops into the liver.

Identifier: ZFA:0000124
Synonyms: liver bud
Parent terms: is a anatomical entity; is a embryonic structure; part of liver and biliary system
Aspect: zebrafish anatomy

Genes whose perturbation gives this phenotype (12):
- akap12b (A-kinase anchoring protein 12b): (morphology) WIK/AB + MO2-akap12b ZDB-PUB-070629-13
- apc (APC regulator of WNT signaling pathway): (increased size) apc<hu745/+> ZDB-PUB-080701-3; (aplastic) apc<hu745/hu745> ZDB-PUB-080701-3
- celf1 (cugbp, Elav-like family member 1): (aplastic/hypoplastic) ha01Tg + MO1-celf1 + MO2-celf1 ZDB-PUB-130906-3; (aplastic/hypoplastic) WT + MO1-celf1 + MO2-celf1 ZDB-PUB-130906-3
- efnb1 (ephrin B1): (malformed) zf106Tg + MO2-efnb1 + MO3-efnb1 ZDB-PUB-161110-11; (malformed) efnb1<nim26/nim26> ZDB-PUB-161110-11
- ephb3b (eph receptor B3b): (malformed) zf106Tg + MO1-ephb3b + MO2-ephb3b ZDB-PUB-161110-11
- fscn1a (fascin actin-bundling protein 1a): (absent) TU + MO1-fscn1a ZDB-PUB-160823-6
- hhex (hematopoietically expressed homeobox): (mislocalised) hhex<zju16/zju16> ZDB-PUB-181115-13
- lamb1a (laminin subunit beta 1a): (bilateral symmetry) lamb1a<s804/s804>; s854Tg ZDB-PUB-130709-51; (bilateral symmetry) lamb1a<s804/s804> ZDB-PUB-130709-51
- nav3 (neuron navigator 3): (decreased size) s870Tg + MO1-nav3 ZDB-PUB-110511-16
- net1 (neuroepithelial cell transforming 1): (decreased amount) TU + MO1-net1 ZDB-PUB-170806-6
- ppp1r12a (protein phosphatase 1, regulatory subunit 12A): (decreased size) ppp1r12a<sq181/sq181> (AB) ZDB-PUB-080915-1; (mislocalised posteriorly) ppp1r12a<sq181/sq181> (AB) ZDB-PUB-080915-1
- rbp4 (retinol binding protein 4, plasma): (duplicated) WT + MO1-rbp4 ZDB-PUB-071023-20; (duplicated) WT + MO2-rbp4 ZDB-PUB-071023-20
